Organism: Homo sapiens
Source: ChEA3 tissue library, upper GI
Content: genes co-expressed with the factor in samples of this tissue

Co-expressed genes (300):
CKLF-CMTM1, RP11-458F8.3, RP11-864N7.2, UBE2D3P1, TIMM8BP2, TRAPPC9, RP13-15M17.1, RPSAP29, AC091633.2, RP11-436J20.1, ZNF239, RPL37P15, MYOM2, RP11-124L9.6, RP11-373E16.1, SDHAP3, HNRNPA3P3, RPS19P1, CTD-2161E19.1, SH3GL1P3, LACTB, ZNF260, RP11-40C6.2, RPL34P23, SIKE1,
RPS11P7, LEMD2, PDPN, GUSBP9, PKP2, FOXS1, HNRNPCP2, RPLP1P11, BSN, ZNF254, ZNF664, DEPDC7, MAN2A1, CEP250, P2RX3, RP11-977G19.10, STING1, HDAC4, GABBR1, PALD1, RP11-428J1.2, AC008753.3, RPL31P2, CERS1, CYLD,
FMN1, TLCD3A, CRLF2, RPLP1P6, BNIP1, MRPL38, PCBP4, POLA1, PAIP1, PIK3CA, RMP64, TMEM185A, HECTD4, SRARP, CYP2E1, HNRNPA3P6, NFKBIL1, NDUFAF1, N4BP1, PPP4R3B, ZDBF2, PSMC1P1, TUBBP1, NOP9, PRR5,
LGI3, ZDHHC22, PRR14L, RP11-477G18.2, FZD8, LAT2, GPR62, PPP1R1B, ADAT2, NYAP1, RP11-71H17.1, MRGPRX2, BCL9, CTC-425K20.1, RPL4P4, SUMO1P1, MRGPRX1, MEMO1P3, FAM120A, RP11-240B13.2, GSTM4, SGO1P2, RPL37P23, AC016727.3, VAMP7,
PFKFB2, RP11-255M6.1, DTX1, ARIH2OS, GPHRA, CENPBD1P, FARP1, PDCL3P6, FAM107B, CTNND1, RP11-261B23.2, RPL9P32, PAQR9, CDC40, GLI2, AFF2, RPL3P7, XXBAC-BCX105G6.12, DEAF1, USH1C, FBLN5, KRT18P36, RP11-10G12.1, SETD7, GPR107,
CNIH3, EPPIN, TMEM18, GRIN2B, NF2, RP11-435F17.1, RAC1P2, QTRT2, AC007040.11, RNF216, SF3A1, OGFR, RPL5P27, ABL1, ZBED6, KIF13A, NECTIN4-AS1, RP11-203F10.6, RP11-47I22.4, FAM8A1, SKAP2, HBP1, TMEM33, CAPN13, MED20,
NAA15, RP1-274L7.4, CPD, UBP1, PARP4, TBC1D9B, ADAM19, HPSE2, SERTAD2, TNKS2, MYH1, FASTKD2, ERN1, AC013470.6, KATNIP, ZDHHC20, TTC13, SLC16A2, PCBD1, CBLN3, RPS4XP18, NDUFV1, GSR, CNTN3, LRBA,
SIRPB2, COBLL1, TC2N, TUBB6, MOB1A, CEPT1, TMEM70, CFAP157, VMA21, RPS3AP47, SIPA1L3, DCHS2, ZNF177, USPL1, RP11-94D20.1, ZFP91-CNTF, RASSF9, RPS4XP14, C6orf62, SELENOO, RP11-302B13.1, ACTBP11, KARS1P1, TSPAN12, FAM222B,
GATAD2A, AC159540.14, RP11-177C12.4, STARD4, MSL2, ASH1L, LAMTOR3, SUPT16HP1, MID2, GLP1R, AVPR1A, MLLT6, ATRAID, CIDEB, RPL18AP2, H3C4, NBPF25P, ERAP1, PCDHGB4, SUGT1P3, RP11-158N24.1, SH3GL1P1, MEX3D, ATP5MC2P3, SAXO6,
RP11-51O6.1, BRD1, NT5C2, PLCD3, AP000936.1, NOTCH2P1, PIK3C2A, PEPD, ATG101, AP5Z1, FABP5P11, ZNF274, DRG2, PALM3, RPL26P34, GFM2, PTPRZ1, KATNA1, LDHBP2, RP11-9J18.1, NALF2, BMP2, GBP3, PPP2R3B, RP11-445N18.3,
PHLPP1, SLC41A3, ABCA11P, TMCO4, PEAR1, SH3GL1, HECTD1, TOMM20, OR7E5P, IDH3A, PRKXP1, RPL21P39, NAA50, KLHL21, RPL23AP85, BLVRA, LIN54, USO1, ANKRD54, HORMAD1, ABHD15, RGS3, ARHGEF12, CAPN9, ACLY,
ANAPC7, PMS2, CD96, ELAVL2, INTS2, KDM5B, CTD-2410N18.1, ABLIM1, SUCLG2, MRNIP, IFRD2, SLC30A6, UBE3C, BNIP2, SH3D19, VPS4B, CTD-3214H19.12, CIBAR2, TMEM54, EXTL3, KRIT1, PCDHB3, BIRC6, RIF1, SCML4

Transcription factor: GPBP1L1 (GC-rich promoter binding protein 1 like 1)
